Gene set: hsa-miR-4760-3p
Species: Homo sapiens
Database: Harmonizome dataset TargetScan Predicted Conserved microRNA Targets
Link: http://www.targetscan.org/cgi-bin/targetscan/vert_70/targetscan.cgi?mirg=hsa-miR-4760-3p
Set type: microRNA
Association: target gene-microRNA associations predicted using conserved miRNA seed sequences
Measurement: association by computational motif search

Genes (593):
MID2, PDE6D, SNTB1, OTUD6B, APPBP2, SFI1, ASB14, CMKLR2, ALOX5, IGDCC4, SNX2, ERCC6L2, MTTP, HELQ, RBFOX1, CTBP1, PDPK1, SPAST, GNS, CDK1, ZNF32, CCDC198, SP2, SECISBP2, BAZ2B,
ALDH18A1, LYRM7, SLC36A1, APAF1, MEIOB, SCD5, LCORL, NBEA, ZBTB11, MAGEE2, CFTR, DNM3, POLQ, PEX5L, ANKRD10, SIX3, MTM1, KDM4B, CYP26A1, MID1, LRRC8B, PRKAA1, SLC25A24, IL17A, TLR7,
FUBP3, UQCRB, DPY19L1, ADAM19, SGCD, SASS6, B4GALT4, MEIOC, MEST, SHISA9, ADAMTS19, UNK, ADARB2, IFT20, AP1S2, BICDL1, NCOR2, ZFHX3, TIMP3, ABAT, SEC24B, SNX1, CD44, CLDN18, CASP3,
ZNF292, LRRC66, SEC16A, FBXW2, PEX19, CYP26B1, ACTBL2, MTF1, GABRB3, SPCS3, FUT1, SNX13, FAM135A, UBAP2L, HOOK3, G2E3, SLC24A4, ATF7IP2, POLK, TBC1D8B, GRM6, KLHL4, PTPRD, PTCHD1, POF1B,
FRMD7, JRKL, MYSM1, GPRIN3, SLC5A7, SOCS6, ARL1, RYBP, CDC73, CYFIP2, NUDT12, PEX12, SAMD9L, RAB11A, CA2, FGF5, CA5B, SYNCRIP, BACH2, RNF20, UMODL1, NR2C1, SSR3, GPD1L, TMPRSS15,
RABGAP1, KCTD9, KDM4C, AK3, BIVM-ERCC5, CPNE3, NR2C2, CCSER2, GRB2, ERCC5, BCAR3, MRAP2, ZFPM2, MFN1, FRAS1, TENM3, SYNPO2, GPR45, PRDM16, SERINC1, EML6, STMN2, BBC3, DENND4A, TENM2,
GPX8, FAM204A, GRIP2, TUSC3, XRN1, KIDINS220, PARD6B, ARIH2, IFT54, EXOC3L4, WIPI2, EIF4G1, PKIB, PHKB, ABHD6, MAP4, NAV2, SCYL2, TRIM9, ANKDD1A, ZNF215, RREB1, BTC, SZRD1, ARK2N,
C1QTNF7, PDIA6, POC1B, CTCFL, NCOA3, NDFIP1, RALGAPB, MFN2, FUT9, TNMD, HNRNPA3, DDX21, HERC4, ZNF639, ARL6, HACE1, ZBTB34, TOP1, DIP2B, RPP30, VPS37A, KIF21A, SH2B3, VTCN1, PHC3,
ARID4B, RNLS, RBM41, FAM133B, IPO8, CNNM2, TOR1AIP2, ST18, WTAP, SCAI, ARHGAP17, MAP3K21, SPIRE1, ECT2, LRRTM3, PDE8A, TNFSF15, WASHC4, CUL3, ADAM28, NRIP1, NPTX1, R3HDM4, SERTM1, SLCO4C1,
PGBD5, GLRA1, ZNF706, USP47, KIAA1549, RIPOR2, SLC39A10, ASB7, EIF4B, EFNB1, TNPO3, FOXO3, CD46, FCHO2, ARHGAP26, DMRTB1, ZCCHC12, KHDRBS1, DMXL1, ADNP2, INPP4B, KCNG3, SMCR8, CENPL, PDGFC,
TCEANC2, AFF2, CEP20, RIMOC1, GSE1, WNK1, GPR85, RAB1A, EMC7, NUP35, SP8, IPO7, FAM76B, ERMP1, GLI2, KSR2, ETNK1, CHIC1, CACNB2, MIER1, GALK2, PDE12, CEP135, HMGCR, SLC16A9,
PTPN14, SLC35D1, PCBP2, SYT11, KLHL28, ENPEP, ST3GAL2, USH1G, IQGAP1, BUB3, SLC25A12, CHMP1B, KLF12, PARP9, ZNF704, BCL2L11, GNPTG, SPATA6, BPNT2, CDC40, NDC1, YTHDC2, UTP15, PKNOX1, ATP6V0E1,
CACNA1B, AP5S1, SORBS1, ERP44, DCAF10, SLC4A4, RBPMS2, FKBP4, DGCR8, PARM1, ZNF395, ARMC1, PLK1, RFK, ARHGEF26, TASOR, DLD, SYNM, PTK2B, IGF2BP1, NRL, MAB21L1, FZD4, SNPH, GOLM2,
NEDD9, LUC7L3, XIAP, DDX5, PRSS23, PDP1, IPO5, PPP3CB, COX15, EHMT2, ZNF664, CACNA1A, UBR2, BLOC1S2, RBBP5, CELF4, SEPTIN3, BIK, PAQR8, PURA, CELF2, ARMC8, FCF1, PLPBP, RAVER1,
CPEB2, IFIT5, VXN, DZIP1, SLC13A1, SHB, USP4, MEIS2, PNRC2, USP22, SLC19A3, RABEP1, ERO1B, U2SURP, TCF12, CYP1B1, PLCB4, SAR1B, DNAAF10, MEF2A, KITLG, LSM11, ARHGAP35, KBTBD3, NR1D2,
TMEM170B, GPX7, GTF2I, PIGX, ROBO2, ZC3H4, UBE2L6, TNFSF13B, TVP23A, TAOK1, ACVR2B, MASP1, YAF2, SLCO3A1, RALA, B4GALT6, SERTAD2, IPO9, UBE2M, GIGYF2, CCL14, CNOT8, RBMS1, EPHA5, ERCC4,
VANGL2, DCUN1D2, UBR3, EIF4E3, HNMT, USF3, MIEF1, TRABD2B, MCC, NOTCH2NLA, MACROD2, STMP1, TMEM255A, KLHL29, ATXN1L, TENT4A, CORO1C, TMOD2, VPS13C, AKAP6, NANOS1, CUX1, ZNF148, KLHL8, KDELR2,
ABHD13, DNAJB4, UBE2W, STYX, CABP5, MIGA1, SNX9, ZBTB18, CCNG2, SLC9A4, PLEKHM3, HDAC4, COLGALT2, PALM2AKAP2, WWC2, CARF, ZBTB44, NXPE3, MED1, NRARP, EHF, RETREG3, LPCAT2, IFRD1, SOAT1,
ATP2B2, GRK3, SMCHD1, STK38L, PTPRJ, STEEP1, WWTR1, IMPACT, VCP, KIF3A, SECISBP2L, PCDH19, SRSF3, LSM12, DPP10, ANKRD52, FOXP2, PJA2, ZFP1, PGRMC2, KCMF1, APCDD1L, EPN2, KRAS, DHDDS,
SP3, DCP2, PBX1, MON2, SEC22A, RABL3, ZFP14, NAMPT, ATP8B2, CPEB4, LIN54, TET3, FGD1, CIPC, ATXN7L1, STAT3, RDH10, DENND1B, KDSR, JPT2, HNRNPU, NAA15, HDAC9, FAM20B, LIN28B,
FXR1, ELOVL7, PTP4A1, ZBTB7B, PIP5K1A, RNF125, PRKCA, NAA25, ARHGAP29, HIPK2, ARHGEF12, CHURC1, NUCKS1, PPT1, FOXK2, STAM, FAT3, TBL1XR1, C21orf91, SLC35E1, TMTC3, VAPB, SIK2, CACNA1C, ANKRD50,
CXADR, KY, STRN, MTMR6, KDM7A, PAPOLG, EFCAB14, CYB5D1, PPP1CB, TRERF1, RNASEL, LRATD2, ADAT2, FNDC3B, CYB5R5, ZC3H6, UBXN7, KCNN3, GATAD2B, MBNL3, TMEM121B, KPNA1, ANKIB1, PGAP1, GDAP2,
ST8SIA4, PRRC2B, AGPAT5, PI15, UBASH3B, SNTB2, DCP1A, FOXN3, DENND11, ATRNL1, FEM1C, CNOT6L, PRTG, MARCHF3, ZNHIT6, GPR26, CNST, RC3H1, CCNT2, GAB1, FRMPD4, TENM4, DCC, DIXDC1, CDK19,
NFAT5, KIAA0040, CCDC9B, GPR180, SMAD5, C1GALT1, LGI2, AKAP13, NLN, PARVA, ONECUT2, TRAF6, UHMK1, BCAT1, INO80D, AQP4, STRBP, GDF11
